PMC10363146-41598 2023 38681 MOESM1 ESM.pdf-322-PLK3 PLK3
Homo sapiens, Enrichr library Rummagene kinases

Study: PMC10363146
Set type: gene sets mined from supplementary tables of open-access papers
Resource: https://rummagene.com/

Genes (26):
ACKR3, ARID5A, BNIP3L, CALD1, CHD1, DDX50, ELL2, ELOVL5, EPC1, GALC, HIVEP2, IL6R, ITPRIP, LATS2, MCAM, MYADM, PER2, PIEZO1, PRPS1, RNF145, SERTAD2, SLC16A1, STARD13, TNFAIP3, VIM,
WDR43
